Organism: Mus musculus
Source: Rat Genome Database disease ontology annotations
Further genes annotated only to more specific terms: 6381
Evidence codes: IAGP association of genotype and phenotype; ISO sequence orthology

Genes annotated directly (178):
- Abcd4: ISO from ClinVar PMID:28492532
- Acadm: ISO from ClinVar PMID:20434380
- Acads: ISO from ClinVar PMID:19800078
- Acadsb: ISO from ClinVar PMID:28492532
- Acbd5: ISO from ClinVar PMID:23105016
- Acp5: ISO from ClinVar PMID:25741868
- Acta2: ISO from ClinVar PMID:25741868
- Adarb1: ISO from ClinVar PMID:25741868
- Ahcy: ISO from ClinVar PMID:19177456
- Alb: ISO from CTD PMID:15923801
- Aldh5a1: ISO from ClinVar PMID:25741868
- Aldh7a1: ISO from ClinVar PMID:16199547
- Alg1: ISO from ClinVar PMID:17576681
- App (amyloid beta precursor protein): ISO from CTD PMID:11800653
- Arhgef9: ISO from ClinVar PMID:25741868
- Arv1: ISO from ClinVar PMID:25741868
- Arx (aristaless related homeobox): ISO from ClinVar PMID:25741868
- Asxl1: ISO from ClinVar PMID:16412590
- Atp1a2: ISO from ClinVar PMID:28492532
- Atp6v1a: ISO from ClinVar PMID:25741868
- Atp7b: ISO from ClinVar PMID:18373411
- Bcs1l (BCS1 homolog, ubiquinol-cytochrome c reductase complex chaperone): ISO from ClinVar PMID:25741868
- Braf (B-Raf proto-oncogene, serine/threonine kinase): ISO from ClinVar PMID:17704260
- Brat1: ISO from ClinVar PMID:22279524
- Cacna1a: ISO from ClinVar PMID:23934111
- Cacna1g: ISO from ClinVar PMID:25741868
- Cbs: ISO from ClinVar PMID:10328723
- Cc2d2a: ISO from ClinVar PMID:25741868
- Ccdc88c: ISO from ClinVar PMID:18414213
- Cdh1: ISO from ClinVar PMID:25186627
- Cdk5r1: ISO from CTD PMID:15665076
- Cdkl5: ISO from ClinVar PMID:16199547
- Chat: ISO from ClinVar PMID:25741868
- Chd4: ISO from ClinVar PMID:25741868
- Chd5: ISO from ClinVar PMID:25741868
- Chrnb2: ISO from ClinVar PMID:26467025
- Clcn2: ISO from ClinVar PMID:25741868
- Clpb: ISO from ClinVar PMID:16199547
- Cntnap2: ISO from ClinVar PMID:28492532
- Col2a1: ISO from ClinVar PMID:17078022
- Col4a1 (collagen, type IV, alpha 1): ISO from ClinVar PMID:17078022
- Col6a1: ISO from ClinVar PMID:20302629
- Col6a2: ISO from ClinVar PMID:17886299
- Coq2: ISO from ClinVar PMID:16400613
- Coq8a (coenzyme Q8A): ISO from ClinVar PMID:18414213
- Coro1a: ISO from ClinVar PMID:28492532
- Cp: ISO from CTD PMID:19005224
- Cps1: ISO from ClinVar PMID:25741868
- Cpt2: ISO from OMIM; ISO from ClinVar PMID:10090476
- Csf1r (colony stimulating factor 1 receptor): ISO from ClinVar PMID:23038421
- Ctc1: ISO from CTD PMID:22267198
- Cxcr2: ISO from CTD PMID:35961375
- Cyp2a5: ISO from CTD PMID:22498344
- Dars2: ISO from ClinVar PMID:17384640
- Diaph1: ISO from ClinVar PMID:28492532
- Dlat: ISO from ClinVar PMID:28492532
- Dlg3: ISO from ClinVar PMID:25741868
- Dnm1l: ISO from ClinVar PMID:20696759
- Dync1h1: ISO from ClinVar PMID:22368300
- Emc1: ISO from ClinVar PMID:25741868
- Eno2: disease progression, ISO PMID:20847541
- Erf: ISO from ClinVar PMID:25741868
- Fbxl4: ISO from ClinVar PMID:23993193
- Foxg1: ISO from ClinVar PMID:19564653
- Gabra1: ISO from ClinVar PMID:25741868
- Gabrb2: ISO from ClinVar PMID:25741868
- Gba1: ISO from ClinVar PMID:10079102
- Gbe1: ISO from ClinVar PMID:25741868
- Gjb2: ISO from ClinVar PMID:10204859
- Glb1: ISO from ClinVar PMID:11511921
- Gnao1: ISO from ClinVar PMID:17576681
- Grin1: ISO from ClinVar PMID:25741868
- Gtpbp3: ISO from ClinVar PMID:25741868
- H1f4: ISO from ClinVar PMID:23945933
- Hecw2: ISO from ClinVar PMID:23545411
- Hexa: ISO from ClinVar PMID:10083731
- Hexb: ISO from ClinVar PMID:28492532
- Hibch: ISO from ClinVar PMID:17160907
- Hmgcs2: ISO from ClinVar PMID:25741868
- Hnrnpk: ISO from ClinVar PMID:25741868
- Ifnb1: ISO from CTD PMID:8615598
- Ifng: ISO from CTD PMID:18282668
- Il12rb1: ISO from ClinVar PMID:28492532
- Iqsec2 (IQ motif and Sec7 domain 2): ISO from ClinVar PMID:28492532
- Kcna2: ISO from ClinVar PMID:2533790
- Kcnb1: ISO from ClinVar PMID:25741868
- Kcnq1: ISO from ClinVar PMID:15466642
- Kcnq2: ISO from ClinVar PMID:12742592; ISO from CTD PMID:27602407
- Kcnq3: ISO from ClinVar PMID:28492532
- Kcnt1: ISO from ClinVar PMID:25741868
- Kdm6a: ISO from ClinVar PMID:23076834
- Kmt2a: ISO from ClinVar PMID:25741868
- Lama2: ISO from ClinVar PMID:25741868
- Lamc3: ISO from CTD PMID:21572413
- Lias: ISO from ClinVar PMID:25741868
- Lig3: ISO from ClinVar PMID:25741868
- Lrsam1: ISO from ClinVar PMID:25741868
- Lztr1: ISO from ClinVar PMID:24362817
- Map2k2: ISO from ClinVar PMID:24033266
- Mat1a: ISO from CTD PMID:8770875
- Mdh2 (malate dehydrogenase 2, NAD (mitochondrial)): ISO from ClinVar PMID:27989324
- Mecp2: ISO from ClinVar PMID:10577905
- Mipep: ISO from ClinVar PMID:24033266
- Mmut: ISO from ClinVar PMID:25741868
- Mpo: ISO from CTD PMID:23593274
- Mrpl3: ISO from ClinVar PMID:25741868
- Mthfr: ISO from ClinVar PMID:25741868
- Mtm1: ISO from ClinVar PMID:10063835
- Mto1: ISO from ClinVar PMID:22608499
- Nbas: ISO from ClinVar PMID:25741868
- Ndufs4: ISO from CTD PMID:24935635
- Ngly1: ISO from ClinVar PMID:24651605
- Notch3: ISO from ClinVar PMID:11102981
- Nras: ISO from ClinVar PMID:25741868
- Ntng1: ISO from ClinVar PMID:25741868
- Ntrk1: ISO from ClinVar PMID:10982191
- Nup214: ISO from ClinVar PMID:25741868
- Ogg1: ISO from CTD PMID:24075420
- Otc (ornithine transcarbamylase): ISO from CTD PMID:8778603
- Pcdh19: ISO from ClinVar PMID:11736639
- Pdha1: ISO from ClinVar PMID:17043409
- Pdhx: ISO from ClinVar PMID:28492532
- Pigo: ISO from ClinVar PMID:28492532
- Pms2: ISO from ClinVar PMID:28492532
- Pnpo: ISO from ClinVar PMID:19759001
- Polg (polymerase (DNA directed), gamma): ISO from ClinVar PMID:12210792
- Ppp2r1a: ISO from ClinVar PMID:28492532
- Ppp2r2b: ISO PMID:21471219
- Ppp2r5d: ISO from ClinVar PMID:25741868
- Prkar1a: ISO from ClinVar PMID:21651393
- Prss12: ISO from ClinVar PMID:25741868
- Pten: IAGP from MouseDO
- Rcc1: ISO from ClinVar PMID:25741868
- Recql4: ISO from ClinVar PMID:12734318
- Rnaset2a: ISO from CTD PMID:19525954
- Rusc2: ISO from ClinVar PMID:25741868
- Ryr1: ISO from ClinVar PMID:25741868
- Ryr3: ISO from ClinVar PMID:10664581
- S100b: disease progression, ISO PMID:20847541
- Satb2: ISO from ClinVar PMID:25741868
- Scn1a: ISO from ClinVar PMID:17347258
- Scn2a: ISO from ClinVar PMID:23935176
- Scn3a: ISO from ClinVar PMID:25741868
- Scn4a: ISO from ClinVar PMID:1310898
- Scn5a: ISO from ClinVar PMID:12106943
- Scn8a: ISO from ClinVar PMID:25741868
- Sco1: ISO from CTD PMID:23345593; ISO from ClinVar PMID:25741868
- Slc1a1: ISO from CTD PMID:22575539
- Slc22a5: ISO from ClinVar PMID:23430869
- Slc6a1: ISO from ClinVar PMID:22495306
- Slc6a4: ISO PMID:21629258
- Slc6a5: ISO from CTD PMID:25480793
- Smchd1: ISO from ClinVar PMID:25741868
- Snap25 (synaptosomal-associated protein 25): ISO from ClinVar PMID:25741868
- Stambp: ISO from CTD PMID:23542699
- Stra6: ISO from ClinVar PMID:19839040
- Stxbp1: ISO from ClinVar PMID:18414213
- Surf1: ISO from ClinVar PMID:17576681
- Tango2: ISO from ClinVar PMID:25741868
- Tars2: ISO from ClinVar PMID:25741868
- Tcf20: ISO from ClinVar PMID:25741868
- Tgfb1: ISO from CTD PMID:29483653
- Th: ISO from CTD PMID:7842013
- Ticam1 (TIR domain containing adaptor molecule 1): ISO from ClinVar PMID:25741868
- Tjp1: ISO PMID:19712057
- Tlk2: ISO from ClinVar PMID:28492532
- Tnfrsf4 (tumor necrosis factor receptor superfamily, member 4): ISO from ClinVar PMID:28492532
- Trex1: ISO from CTD PMID:16845398
- Triobp: ISO from ClinVar PMID:24033266
- Tsc1: ISO from CTD PMID:21062901
- Tsc2: ISO from CTD PMID:21062901; ISO from ClinVar PMID:25741868
- Ttn: ISO from ClinVar PMID:25741868
- Tubb4a: ISO from ClinVar PMID:22791712
- Tyms: ISO from CTD PMID:20714149
- Unc80: ISO from ClinVar PMID:25741868
- Vars2: ISO from ClinVar PMID:12345
- Ywhaz: ISO from ClinVar PMID:25741868
- Zc4h2: ISO from ClinVar PMID:28492532

Genes annotated directly: ISO from ClinVar (33):
Actb, Ash1l, Cask, Chchd4, Chd2, Cul4b, Eef1a2, Grin2d, Hivep2, Hnrnpu, Huwe1, Intu, Kcna1, Med13l, mt-Atp6, mt-Cytb, Pgap2, Pik3ca, Polr3b, Porcn, Pura, Rad54l2, Slc9a1, Sptan1, Stn1,
Taf1, Tcf4, Vps13b, Wasf1, Wdr45, Wnt7a, Zfp292, Zfp711

Disease: brain disease
A central nervous system disease that is located in the brain.
Identifier: DOID:936
Synonyms: brain diseases; brain disorder; brain disorders; central nervous system intracranial disorders; encephalon disease; encephalon diseases
Parent terms: is a central nervous system disease
Child terms with annotated genes: Athabaskan brainstem dysgenesis syndrome (1); diabetic encephalopathy (8); congenital disorder of deglycosylation 2 (1); immunodeficiency 90 (1); neonatal severe encephalopathy with lactic acidosis and brain abnormalities (1); complex cortical dysplasia with other brain malformations (1061); infantile cerebral and cerebellar atrophy with postnatal progressive microcephaly (1); amblyopia (48); brain compression (1); alveolar echinococcosis (5); lymphocytic choriomeningitis (15); hepatic encephalopathy (35); cerebral degeneration (408); cystic echinococcosis (6); disease of mental health (4373); epilepsy (1735); hypothalamic disease (228); encephalomalacia (62); cerebellar disease (514); brain edema (45); movement disease (1519); prion disease (52); cerebrovascular disease (1059); basal ganglia disease (629); Beta-Ureidopropionase Deficiency (1); NEURODEVELOPMENTAL DISORDER WITH DYSMORPHIC FACIES, SLEEP DISTURBANCE, AND BRAIN ABNORMALITIES (1); Brain Death (6); Brain Injuries (302); NEURODEVELOPMENTAL DISORDER WITH DYSMORPHIC FACIES AND SKELETAL AND BRAIN ABNORMALITIES (1); ENCEPHALOPATHY, ACUTE, INFECTION-INDUCED, 9 (2); Pseudo-TORCH Syndrome (3); Leukoencephalopathies (457); NEURODEVELOPMENTAL DISORDER WITH HYPOTONIA, FACIAL DYSMORPHISM, AND BRAIN ABNORMALITIES (1); ENCEPHALOPATHY, ACUTE, INFECTION-INDUCED (HERPES-SPECIFIC), 10 (1); CEREBELLAR ATAXIA, BRAIN ABNORMALITIES, AND CARDIAC CONDUCTION DEFECTS (1); ENCEPHALOPATHY, ACUTE, INFECTION-INDUCED, 3 (1); Mild Encephalitis/Encephalopathy with Reversible Myelin Vacuolization (1); Myopathy, Epilepsy, and Progressive Cerebral Atrophy (1); Colpocephaly (17); Brain Hypoxia (137); hippocampal atrophy (2); Progressive Encephalopathy with Amyotrophy and Optic Atrophy (1); Metabolic Brain Diseases (463); INTELLECTUAL DEVELOPMENTAL DISORDER WITH PAROXYSMAL DYSKINESIA OR SEIZURES (1); Brain Neoplasms (1885); Sepsis-Associated Encephalopathy (8); Progressive Encephalopathy, with or without Lipodystrophy (1); Headache Disorders (107); Central Auditory Diseases (37); Chronic Brain Damage (230); Brain Abscess (3); Progressive Early-Onset Encephalopathy with Episodic Rhabdomyolysis (1); ENCEPHALOPATHY, ACUTE TRANSIENT (1); ENCEPHALOPATHY, ACUTE, INFECTION-INDUCED (HERPES-SPECIFIC),  8 (1); Encephalopathy, acute, infection-induced, 4 (1); intracranial hypertension (7); encephalitis (88); toxocariasis (3)
